Elevated circulating beta-hexosaminidase activity
Homo sapiens, Human Phenotype Ontology gene annotations

The activity of beta-hexosaminidase in the blood circulation is above the upper limit of normal.

Identifier: HP:0003333
Synonyms: Elevated beta-hexosaminidase concentration; Elevated beta-hexosaminidase level; Elevated beta-hexosaminidase level in blood; Increased beta-hexosaminidase concentration; Increased beta-hexosaminidase level; Increased beta-hexosaminidase level in blood
Parent terms: is a Abnormal circulating enzyme concentration

Genes with this phenotype in their diseases (2):
- GNPTG (N-acetylglucosamine-1-phosphate transferase subunit gamma): GNPTG-mucolipidosis (OMIM:252605)
- GNPTAB (N-acetylglucosamine-1-phosphate transferase subunits alpha and beta): mucolipidosis type III, alpha/beta (OMIM:252600); mucolipidosis type II (OMIM:252500)
